Organism: Homo sapiens
Source: miEAA, miRPathDB GO Cellular component mature

microRNAs (1):
- hsa-miR-193b-3p

microRNA set: alpha DNA polymerase:primase complex
